poikiloderma with neutropenia
Homo sapiens, Rat Genome Database disease ontology annotations

A skin disease characterized by poikiloderma, hyperkeratotic nails, generalized hyperkeratosis on palms and soles, neutropenia, short stature, and recurrent pulmonary infections and has material basis in mutation in the C16ORF57 gene on chromosome 16q13.

Identifier: DOID:0060551
Synonyms: Navajo immune deficient poikiloderma; Navajo poikiloderma; PN; poikiloderma with neutropenia, Clericuzio-type; USB1-related condition
Parent terms: is a autosomal recessive disease; is a neutropenia; is a Skin Abnormalities; is a Genetic Skin Diseases
Evidence codes: EXP inferred from experiment; IAGP association of genotype and phenotype

Genes annotated directly (1):
- USB1 (U6 snRNA biogenesis phosphodiesterase 1): EXP from CTD; IAGP from ClinVar; IAGP from OMIM; 10 more
